Organism: Homo sapiens
Source: TFLink, small- and large-scale evidence

Targets (3):
ARGLU1, POU2F1, UPF1

Transcription factor: MAP1LC3B (microtubule associated protein 1 light chain 3 beta)
